Gene list: MALME3M
Species: Homo sapiens
Database: Harmonizome dataset CCLE Cell Line Gene Mutation Profiles
Set type: cell line
Association: gene-cell line associations by mutation of gene in cell line
Measurement: gene mutation by hybrid capture sequencing

Genes (83):
RBPJ JAK3 MAF CTBP2 MAP3K14 CHD8 TEC BCL2A1 CLTCL1 NSD2 SMARCB1 LRRC7 FLT1 ETV1 TCF21 TGS1 NACA AKAP9 CDK11B GRIA3 ITPR1 NTSR1 NLRP1 CNTN1 TNFSF10
CEP43 MSH3 CREB3L2 PIK3R4 PIK3C2G RECQL4 NPR1 CAMK1D BRAF SEPTIN9 TTN ADAM28 HNF1A ILK TPM3 ALPK2 PRKDC MECOM IGF1R BMP4 BCL11B HIF1A NEK3 TRIO MAPKAPK3
ARHGDIB KLK7 SP1 MAP3K1 CDK18 EPHA7 IL21R PAX3 MRTFA MAML3 TLK1 MAP3K9 STK31 RPS6KB1 AKAP12 EPHA6 ADGRG4 ADAM17 MAML2 FN1 SPEG NR1H2 ITPR2 TAL1 ADAMTS20
ALPK1 CHIC2 FMN2 VEGFC CLK1 AURKC TRPS1 NCAM1
